Organism: Candida tropicalis MYA-3404
Source: Gene Ontology annotations
Aspect: molecular function
Evidence codes: IEA electronic annotation

Genes annotated directly (2):
- ACS1 (acetate--CoA ligase 1): enables, IEA
- ACS2 (acetate--CoA ligase): enables, IEA

GO term: acetyl-CoA synthetase activity
Catalysis of the reaction: acetate + ATP + CoA = acetyl-CoA + AMP + diphosphate.
Identifier: GO:0003987
Synonyms: acetate-CoA ligase activity; acetyl-coenzyme A synthetase activity
Parent terms: is a CoA-ligase activity
